Organism: Mus musculus
Source: Enrichr library MGI Mammalian Phenotype 2017
Set type: genes associated with a phenotype

Genes (28):
Traf3ip3, Runx1, Cd7, Themis, Ccr6, Nfkbia, Cd4, Irf1, Itpkb, Tsil, Cyld, Klf13, Esr1, Foxn1, Ptpn22, Ciita, Mmp19, Cd59a, Ctse, Prkdc, Tnfsf12, Zap70, Nfkb2, Il7r, Ets1,
Cadm1, Cdkn2a, Xrcc6

Set: MP:0005091 increased double-positive T cell number
